Organism: Macaca mulatta
Source: Gene Ontology annotations
Aspect: biological process
Evidence codes: IEA electronic annotation

Genes annotated directly (1):
- INHBB (inhibin subunit beta B): involved in, IEA

GO term: negative regulation of hepatocyte growth factor production
Any process that stops, prevents, or reduces the frequency, rate, or extent of hepatocyte growth factor production.
Identifier: GO:0032686
Synonyms: down regulation of hepatocyte growth factor production; down-regulation of hepatocyte growth factor production; downregulation of hepatocyte growth factor production; negative regulation of HGF production; negative regulation of scatter factor production
Parent terms: is a negative regulation of cytokine production; is a regulation of hepatocyte growth factor production; is a negative regulation of protein metabolic process
Regulates: negatively regulates hepatocyte growth factor production
